Organism: Homo sapiens
Source: Harmonizome dataset HPO Gene-Disease Associations
Set type: phenotype
Association: gene-phenotype associations by mapping disease genes to disease phenotypes
Measurement: association by data aggregation

Genes (7):
COL11A2 SLC26A2 PEX7 CHST3 FLNB HSPG2 COL2A1

Gene set: coronal cleft vertebrae
Frontal schisis (cleft or cleavage) of vertebral bodies. (Human Phenotype Ontology, HP_0003417)
Link: http://compbio.charite.de/hpoweb/showterm?id=HP:0003417
